# thymus medulla hyperplasia

Organism: Mus musculus
Source: Mouse Genome Informatics, Mammalian Phenotype annotations of single-gene genotypes

increase in the number of normal cells in normal arrangement in the thymus medulla, typically resulting in increased size

Genes whose perturbation gives this phenotype (1):
- Sgpl1 (sphingosine phosphate lyase 1): Sgpl1<Gt(OST58278)Lex>/Sgpl1<Gt(OST58278)Lex> PMID:19119317; Sgpl1<Gt(OST58278)Lex>/Sgpl1<tm1(SGPL1)Lex> PMID:19119317

Identifier: MP:0013591
Synonyms: hyperplasia of thymic medulla; hyperplastic thymus medulla; increased cellularity of thymic medulla; increased thymic medulla cellularity; thymic medulla hyperplasia
Parent terms: is a enlarged thymus medulla
